Organism: Mus musculus
Source: TFLink, small-scale evidence

Targets (1):
- Mapk1 (mitogen-activated protein kinase 1): inferred by curator [TRRUST]; PMID 8007980, 29087512

Transcription factor: Raf1 (Raf1 proto-oncogene, serine/threonine kinase)
